dorsal-rectal ganglion neuron
Caenorhabditis elegans, WormBase anatomy annotations

neuron whose cell body is in the dorsal-rectal ganglion. 

Identifier: WBbt:0005801
Parent terms: is a tail neuron; part of dorso-rectal ganglion
Child terms with annotated genes: DVC (541); DVB (342); DVA (672)
Further genes annotated only to more specific terms: 1162

Genes expressed here (5):
- abts-2 (Bicarbonate transporter-like transmembrane domain-containing protein): enriched, WBPaper00065841 | partial, WBPaper00025075 | uncertain, WBPaper00025075
- gly-2 (Alpha-1,6-mannosylglycoprotein 6-beta-N-acetylglucosaminyltransferase): WBPaper00005377
- kgb-1 (GLH-binding kinase 1): WBPaper00046151
- nlp-14 (Neuropeptide-Like Protein): partial, WBPaper00042229
- pkc-2 (Protein kinase C;Protein kinase C-like 2): WBPaper00002733

Genes expressed here: enriched, WBPaper00065841 (199):
acp-6, acr-21, acr-23, acr-24, acr-5, acr-6, acy-3, aptf-4, arrd-13, arrd-15, arrd-22, arrd-26, B0454.6, B0507.3, B0563.6, best-7, btbz-2, C01G5.25, C05D9.7, C08D8.7, C09E7.10, C09G1.4, C11E4.8, C26D10.6, C34D1.4,
C37C3.11, C40A11.4, C44B12.3, C44B12.9, C45G9.14, ccdc-149, ceh-63, chdp-1, clec-204, clec-92, col-55, cpd-2, cpin-1, crb-1, cwn-1, cyts-1, D2007.2, dgk-1, dmsr-6, dop-1, dop-5, dyf-7, egl-23, egl-47, eva-1,
exc-9, F07A5.4, F08F1.4, F13B12.2, F13D12.8, F14B6.2, F14D7.4, F16C3.1, F20G2.6, F22H10.3, F22H10.6, F26F12.8, F31B12.4, F36G3.2, F39H12.3, F42A9.18, F48E3.2, F53F8.6, F55G11.1, F58B4.2, F58H1.7, F59F5.5, fip-5, flp-10, flp-21,
flp-22, flp-7, fmi-1, frpr-13, frpr-3, fshr-1, fut-6, gab-1, gbb-2, glb-20, glb-6, glr-2, gnrr-5, gpc-1, grl-10, grl-23, hot-7, hot-9, ins-1, K05F1.13, K07C10.3, K08C7.4, kcnl-2, kin-15, kvs-3,
let-522, lgc-30, lgc-37, lgc-53, lgc-54, lgc-57, lge-1, linc-42, M01H9.10, M01H9.4, M176.5, madd-2, marg-1, mec-12, mtd-1, nas-10, ncs-7, nlp-10, nlp-101, nlp-13, nlp-43, nlp-6, nlp-60, nlp-80, nmat-1,
nob-1, npr-20, npr-21, npr-22, npr-24, npr-29, npr-6, npr-7, npr-8, nssp-18, nssp-37, nssp-41, nssp-65, nssp-68, nssp-73, oig-1, pqn-10, pxn-1, R05G9.5, R11F4.2, rga-6, rgs-10, rnp-9, scd-2, scrm-2,
shc-2, shk-1, snt-2, sol-2, sprr-2, srb-17, srd-3, sre-4, srg-65, srlf-31, sru-39, srv-2, srx-38, srz-10, ssr-2, sth-1, sul-3, T02E9.5, T04A6.1, T15B7.1, T21B4.15, T25B2.2, tag-89, tbc-19, tbx-2,
tsp-17, twk-11, twk-14, twk-17, twk-3, twk-49, unc-104, unc-46, unc-86, vab-7, W05E10.5, Y102A11A.9, Y38A10A.2, Y42A5A.1, Y48C3A.5, Y52B11A.12, Y54E2A.10, Y55B1BR.6, Y59C2A.1, ZC21.6, ZC449.7, zip-5, ZK742.6, znf-474
